Disease: nicotine dependence
Species: Caenorhabditis elegans
Database: Alliance of Genome Resources disease annotations
Description: A substance dependence that is characterized by a physical dependence on nicotine.
Identifier: DOID:0050742
Synonyms: Nicotine Use Disorder; Tobacco Dependence; tobacco use disorder
Parent terms: is a substance dependence
Evidence codes: IEA electronic annotation; IMP mutant phenotype

Associated genes (102):
- aat-4 (Amino acid transporter): marker via orthology, IEA based on Slc7a11 (Rno)
- aat-9 (Amino acid transporter): marker via orthology, IEA based on Slc7a11 (Rno)
- acr-11 (AcetylCholine Receptor): implicated, IMP (ok1345) PMID:38338915
- acr-15 (Acetylcholine receptor subunit alpha-type acr-15): implicated, IMP (ok1214) PMID:17081982; IMP (ok1214) PMID:38338915
- acr-16 (Acetylcholine receptor subunit alpha-type acr-16): implicated, IMP (ok789) PMID:17081982; IMP (ok789) PMID:38338915
- acr-18 (AcetylCholine Receptor): implicated, IMP (ok1285) PMID:38338915
- acr-19 (AcetylCholine Receptor): implicated, IMP (ok967) PMID:38338915
- acr-21 (AcetylCholine Receptor): implicated, IMP (ok1314) PMID:38338915
- acr-3 (Acetylcholine receptor subunit beta-type acr-3): implicated via orthology, IEA based on CHRNB4 (Hsa)
- acr-5 (Acetylcholine receptor subunit alpha-type acr-5): implicated, IMP (ok180) PMID:38338915
- acr-8 (AcetylCholine Receptor): implicated via orthology, IEA based on CHRNA5 (Hsa); IEA based on CHRNA4 (Hsa), CHRNA5 (Hsa), CHRNB3 (Hsa); IEA based on CHRNA5 (Hsa), CHRNB3 (Hsa)
- acr-9 (AcetylCholine Receptor): implicated, IMP (ok933) PMID:38338915
- apr-1 (Adenomatous polyposis coli protein;Adenomatous polyposis coli protein-related protein 1): implicated via orthology, IEA based on APC2 (Hsa)
- arr-1 (Beta-arrestin arr-1): implicated via orthology, IEA based on ARRB2 (Hsa)
- bas-1 (Aromatic-L-amino-acid decarboxylase): implicated, IMP (tm351) PMID:25428810; IMP (ad446) PMID:25428810 | implicated via orthology, IEA based on DDC (Hsa)
- basl-1 (Aromatic-L-amino-acid decarboxylase): implicated via orthology, IEA based on DDC (Hsa)
- cat-2 (Biopterin-dependent aromatic amino acid hydroxylase family profile domain-containing protein;Tyrosine 3-monooxygenase): implicated, IMP (e1112) PMID:23351035; IMP (e1112) PMID:38338915
- cyp-23A1 (CYtochrome P450 family): implicated via orthology, IEA based on CYP2B6 (Hsa)
- cyp-33A1 (CYtochrome P450 family): implicated via orthology, IEA based on CYP2B6 (Hsa); IEA based on CYP2A6 (Hsa), CYP2B6 (Hsa)
- cyp-33B1 (CYtochrome P450 family): implicated via orthology, IEA based on CYP2B6 (Hsa); IEA based on CYP2A6 (Hsa), CYP2B6 (Hsa)
- cyp-33C1 (CYtochrome P450 family): implicated via orthology, IEA based on CYP2B6 (Hsa); IEA based on CYP2A6 (Hsa), CYP2B6 (Hsa)
- cyp-33C11 (CYtochrome P450 family): implicated via orthology, IEA based on CYP2B6 (Hsa); IEA based on CYP2A6 (Hsa), CYP2B6 (Hsa)
- cyp-33C12 (CYtochrome P450 family): implicated via orthology, IEA based on CYP2B6 (Hsa)
- cyp-33C2 (CYtochrome P450 family): implicated via orthology, IEA based on CYP2B6 (Hsa); IEA based on CYP2A6 (Hsa), CYP2B6 (Hsa)
- cyp-33C3 (CYtochrome P450 family): implicated via orthology, IEA based on CYP2A6 (Hsa), CYP2B6 (Hsa); IEA based on CYP2B6 (Hsa)
- cyp-33C4 (CYtochrome P450 family): implicated via orthology, IEA based on CYP2A6 (Hsa), CYP2B6 (Hsa); IEA based on CYP2B6 (Hsa)
- cyp-33C5 (CYtochrome P450 family): implicated via orthology, IEA based on CYP2B6 (Hsa); IEA based on CYP2A6 (Hsa), CYP2B6 (Hsa)
- cyp-33C6 (CYtochrome P450 family): implicated via orthology, IEA based on CYP2B6 (Hsa); IEA based on CYP2A6 (Hsa), CYP2B6 (Hsa)
- cyp-33C7 (CYtochrome P450 family): implicated via orthology, IEA based on CYP2A6 (Hsa), CYP2B6 (Hsa); IEA based on CYP2B6 (Hsa)
- cyp-33C8 (CYtochrome P450 family): implicated via orthology, IEA based on CYP2B6 (Hsa); IEA based on CYP2A6 (Hsa), CYP2B6 (Hsa)
- cyp-33C9 (CYtochrome P450 family): implicated via orthology, IEA based on CYP2B6 (Hsa); IEA based on CYP2A6 (Hsa), CYP2B6 (Hsa)
- cyp-33D1 (CYtochrome P450 family): implicated via orthology, IEA based on CYP2B6 (Hsa); IEA based on CYP2A6 (Hsa), CYP2B6 (Hsa)
- cyp-33D3 (CYtochrome P450 family): implicated via orthology, IEA based on CYP2B6 (Hsa); IEA based on CYP2A6 (Hsa), CYP2B6 (Hsa)
- cyp-33E1 (CYtochrome P450 family): implicated via orthology, IEA based on CYP2A6 (Hsa), CYP2B6 (Hsa); IEA based on CYP2B6 (Hsa)
- cyp-33E2 (CYtochrome P450 family): implicated via orthology, IEA based on CYP2A6 (Hsa), CYP2B6 (Hsa); IEA based on CYP2B6 (Hsa)
- cyp-34A1 (CYtochrome P450 family): implicated via orthology, IEA based on CYP2A6 (Hsa), CYP2B6 (Hsa); IEA based on CYP2B6 (Hsa)
- cyp-34A10 (CYtochrome P450 family): implicated via orthology, IEA based on CYP2B6 (Hsa); IEA based on CYP2A6 (Hsa), CYP2B6 (Hsa)
- cyp-34A2 (CYtochrome P450 family): implicated via orthology, IEA based on CYP2A6 (Hsa), CYP2B6 (Hsa); IEA based on CYP2B6 (Hsa)
- cyp-34A5 (CYtochrome P450 family): implicated via orthology, IEA based on CYP2B6 (Hsa)
- cyp-34A6 (CYtochrome P450 family): implicated via orthology, IEA based on CYP2B6 (Hsa)
- cyp-34A7 (CYtochrome P450 family): implicated via orthology, IEA based on CYP2B6 (Hsa)
- cyp-34A8 (CYtochrome P450 family): implicated via orthology, IEA based on CYP2B6 (Hsa)
- cyp-34A9 (CYtochrome P450 family): implicated via orthology, IEA based on CYP2B6 (Hsa)
- cyp-35A1 (CYtochrome P450 family): implicated via orthology, IEA based on CYP2B6 (Hsa); IEA based on CYP2A6 (Hsa), CYP2B6 (Hsa)
- cyp-35A2 (CYtochrome P450 family): implicated via orthology, IEA based on CYP2B6 (Hsa); IEA based on CYP2A6 (Hsa), CYP2B6 (Hsa)
- cyp-35A3 (CYtochrome P450 family): implicated via orthology, IEA based on CYP2A6 (Hsa), CYP2B6 (Hsa); IEA based on CYP2B6 (Hsa)
- cyp-35A4 (CYtochrome P450 family): implicated via orthology, IEA based on CYP2A6 (Hsa), CYP2B6 (Hsa); IEA based on CYP2B6 (Hsa)
- cyp-35A5 (CYtochrome P450 family): implicated via orthology, IEA based on CYP2B6 (Hsa); IEA based on CYP2A6 (Hsa), CYP2B6 (Hsa)
- cyp-35B1 (CYtochrome P450 family): implicated via orthology, IEA based on CYP2B6 (Hsa); IEA based on CYP2A6 (Hsa), CYP2B6 (Hsa)
- cyp-35B2 (CYtochrome P450 family): implicated via orthology, IEA based on CYP2B6 (Hsa)
- cyp-35B3 (CYtochrome P450 family): implicated via orthology, IEA based on CYP2B6 (Hsa)
- cyp-35C1 (CYtochrome P450 family): implicated via orthology, IEA based on CYP2B6 (Hsa); IEA based on CYP2A6 (Hsa), CYP2B6 (Hsa)
- cyp-35D1 (putative cytochrome P450 cyp-35D1): implicated via orthology, IEA based on CYP2B6 (Hsa); IEA based on CYP2A6 (Hsa), CYP2B6 (Hsa)
- cyp-36A1 (putative cytochrome P450 CYP36A1): implicated via orthology, IEA based on CYP2B6 (Hsa); IEA based on CYP2A6 (Hsa), CYP2B6 (Hsa)
- dach-1 (CYtochrome P450 family): implicated via orthology, IEA based on CYP2B6 (Hsa)
- daf-15 (Raptor N-terminal CASPase-like domain-containing protein): implicated via orthology, IEA based on RPTOR (Hsa)
- dat-1 (Sodium-dependent dopamine transporter): implicated via orthology, IEA based on SLC6A3 (Hsa)
- dop-2 (Dopamine receptor 2): implicated, IMP (vs105) PMID:23351035 | implicated via orthology, IEA based on DRD2 (Hsa)
- dop-3 (Dopamine receptor 3): implicated via orthology, IEA based on DRD2 (Hsa)
- dop-4 (Dopamine receptor 4): implicated, IMP (ok1321) PMID:38338915
- egl-8 (1-phosphatidylinositol 4,5-bisphosphate phosphodiesterase;1-phosphatidylinositol 4,5-bisphosphate phosphodiesterase beta egl-8;Phosphoinositide phospholipase C): implicated, IMP (n488) PMID:17081982
- epac-1 (Rap guanine nucleotide exchange factor 1): implicated via orthology, IEA based on RAPGEF3 (Hsa)
- feh-1 (Amyloid beta A4 precursor protein-binding family B member 2-like;Protein Fe65 homolog): implicated via orthology, IEA based on APBB1 (Hsa)
- figl-1 (AAA domain-containing protein;Fidgetin-like protein 1;Spastin/Vps4 C-terminal domain-containing protein): implicated via orthology, IEA based on FIGNL1 (Hsa)
- gar-3 (Muscarinic acetylcholine receptor gar-3): implicated via orthology, IEA based on CHRM5 (Hsa)
- gbb-1 (G-protein coupled receptors family 3 profile domain-containing protein;Gamma-aminobutyric acid type B receptor subunit 1): implicated via orthology, IEA based on GABBR1 (Hsa)
- gbb-2 (Gamma-aminobutyric acid type B receptor subunit 2): implicated via orthology, IEA based on GABBR2 (Hsa) | marker via orthology, IEA based on Gabbr2 (Rno)
- glt-1 (Excitatory amino acid transporter): implicated via orthology, IEA based on Slc1a2 (Rno)
- glt-3 (Putative sodium-dependent excitatory amino acid transporter glt-3): implicated via orthology, IEA based on Slc1a2 (Rno)
- glt-5 (Amino acid transporter): implicated via orthology, IEA based on Slc1a2 (Rno)
- glt-6 (Putative sodium-dependent excitatory amino acid transporter glt-6): implicated via orthology, IEA based on Slc1a2 (Rno)
- glt-7 (Amino acid transporter): implicated via orthology, IEA based on Slc1a2 (Rno)
- let-23 (Receptor tyrosine-protein kinase let-23;receptor protein-tyrosine kinase): marker via orthology, IEA based on Egfr (Rno)
- lgc-6 (Neurotransmitter-gated ion-channel ligand-binding domain-containing protein): implicated via orthology, IEA based on HTR3A (Hsa)
- lgc-7 (Ligand-Gated ion Channel): implicated via orthology, IEA based on HTR3A (Hsa)
- lgc-8 (Ligand-Gated ion Channel): implicated via orthology, IEA based on HTR3A (Hsa)
- mgl-2 (G-protein coupled receptors family 3 profile domain-containing protein): implicated via orthology, IEA based on GRM5 (Hsa)
- ncam-1 (NCAM (neural cell adhesion molecule) homolog): implicated via orthology, IEA based on NCAM1 (Hsa)
- nmr-2 (Ionotropic glutamate receptor C-terminal domain-containing protein;PBPe domain-containing protein): implicated via orthology, IEA based on GRIN2B (Hsa)
- npr-11 (Putative neuropeptide Y receptor 11): implicated via orthology, IEA based on NPY1R (Hsa)
- npr-12 (G-protein coupled receptors family 1 profile domain-containing protein): implicated via orthology, IEA based on NPY1R (Hsa)
- npr-24 (G-protein coupled receptors family 1 profile domain-containing protein): implicated via orthology, IEA based on OPRM1 (Hsa), Oprl1 (Rno); IEA based on OPRM1 (Hsa)
- npr-28 (G-protein coupled receptors family 1 profile domain-containing protein): implicated via orthology, IEA based on OPRM1 (Hsa)
- npr-6 (G-protein coupled receptors family 1 profile domain-containing protein): implicated via orthology, IEA based on NPY2R (Hsa)
- npr-7 (G-protein coupled receptors family 1 profile domain-containing protein): implicated via orthology, IEA based on NPY1R (Hsa)
- npr-9 (Galanin-like G-protein coupled receptor npr-9): implicated via orthology, IEA based on GALR1 (Hsa)
- nrx-1 (Neurexin-3-beta): implicated via orthology, IEA based on NRXN3 (Hsa)
- octr-1 (G-protein coupled receptors family 1 profile domain-containing protein): implicated via orthology, IEA based on ADRA2A (Hsa)
- plst-1 (Calponin-homology (CH) domain-containing protein): implicated via orthology, IEA based on LCP1 (Hsa)
- rabn-5 (FYVE-type domain-containing protein): marker via orthology, IEA based on Rabep2 (Rno)
- rpap-3 (RNA polymerase II-associated protein 3): implicated via orthology, IEA based on TTC12 (Hsa)
- ser-1 (G-protein coupled receptors family 1 profile domain-containing protein): implicated via orthology, IEA based on Htr2a (Rno), Htr2c (Rno); IEA based on HTR2A (Hsa)
- ser-2 (G-protein coupled receptors family 1 profile domain-containing protein;Tyramine receptor Ser-2): marker via orthology, IEA based on Htr1a (Rno)
- ser-4 (G-protein coupled receptors family 1 profile domain-containing protein): implicated via orthology, IEA based on HTR1B (Hsa) | marker via orthology, IEA based on Htr1a (Rno)
- tag-180 (VWFA domain-containing protein): implicated, IMP (ok779) PMID:38338915
- tdc-1 (Tyrosine decarboxylase): implicated via orthology, IEA based on DDC (Hsa)
- tph-1 (Biopterin-dependent aromatic amino acid hydroxylase family profile domain-containing protein): implicated via orthology, IEA based on TPH1 (Hsa)
- trp-1 (Transient receptor ion channel domain-containing protein;Transient-receptor-potential-like protein): implicated, IMP (sy690) PMID:17081982
- trp-2 (Transient receptor ion channel domain-containing protein): implicated, IMP (sy691) PMID:17081982
- unc-36 (Voltage-dependent calcium channel unc-36): implicated, IMP (ad698) PMID:38338915; IMP (e251) PMID:38338915
- unc-38 (Acetylcholine receptor subunit alpha-type unc-38): implicated via orthology, IEA based on CHRNA3 (Hsa), CHRNA4 (Hsa), CHRNA5 (Hsa), CHRNA6 (Hsa), CHRN; IEA based on CHRNA5 (Hsa), CHRNA6 (Hsa), CHRNB3 (Hsa); IEA based on CHRNA3 (Hsa), CHRNA5 (Hsa)
- unc-63 (Acetylcholine receptor subunit alpha-type unc-63): implicated via orthology, IEA based on CHRNA4 (Hsa), CHRNA5 (Hsa), CHRNB3 (Hsa); IEA based on CHRNA5 (Hsa), CHRNB3 (Hsa); IEA based on CHRNA5 (Hsa)
